Relations of Homo sapiens CELSR3 in curated interaction databases, through Pathway Commons

CELSR3 interacts with ABL1 (IntAct) [PMID 17474147]; ADAMTS13 (HPRD) [PMID 12421765]; C1orf54 (BioGRID) [PMID 33961781]; CD160 (BioGRID) [PMID 33961781]; CEACAM8 (BioGRID) [PMID 33961781]; CLK1 (BioGRID) [PMID 26167880]; CLUH (IntAct) [PMID 12421765, 14681467]; CTCF (BioGRID) [PMID 25113559]; DCANP1 (BioGRID) [PMID 33961781]; DKKL1 (IntAct/BioGRID) [PMID 28514442, 33961781]; DSCR9 (IntAct) [PMID 35914814]; DST (IntAct/BioGRID) [PMID 12421765]; FBXO2 (BioGRID) [PMID 33961781]; FYN (IntAct) [PMID 17474147]; GAN (BioGRID) [PMID 26460568]; GRB2 (IntAct) [PMID 17474147]; HDAC5 (HPRD) [PMID 12421765]; IFT140 (IntAct) [PMID 12421765, 14681467]; LLCFC1 (BioGRID) [PMID 33961781]; MCM3AP (IntAct) [PMID 12421765, 14681467]; METTL14 (BioGRID) [PMID 36597993]; NCK1 (IntAct) [PMID 17474147]; NEK4 (IntAct/BioGRID) [PMID 25798074]; NUP210P1 (BioGRID) [PMID 33961781]; PCDH20 (IntAct/BioGRID) [PMID 28514442, 33961781].
CELSR3 interacts with PCDHB11 (IntAct/BioGRID) [PMID 28514442, 33961781]; PCDHGB1 (IntAct/BioGRID) [PMID 28514442, 33961781]; PCDHGB4 (IntAct/BioGRID) [PMID 28514442, 33961781]; PCDHGB5 (BioGRID) [PMID 33961781]; PPP1R26 (IntAct) [PMID 12421765, 14681467]; PRC1 (BioGRID) [PMID 31586073]; PSG1 (IntAct/BioGRID) [PMID 28514442, 33961781]; PSG8 (IntAct/BioGRID) [PMID 28514442, 33961781]; PSG9 (IntAct/BioGRID) [PMID 26186194, 28514442, 33961781]; RACGAP1 (IntAct) [PMID 12421765, 14681467]; RAD21 (BioGRID) [PMID 25113559]; REST (BioGRID) [PMID 25113559]; RYK (BioGRID) [PMID 21875946, 33961781]; SCAPER (IntAct/HPRD) [PMID 12421765, 14681467]; SGSM2 (IntAct/BioGRID/HPRD) [PMID 16169070]; SIRT6 (IntAct/BioGRID) [PMID 28514442]; SPSB4 (BioGRID) [PMID 33961781]; SPTBN2 (IntAct/HPRD) [PMID 12421765, 14681467]; SPTBN4 (IntAct/HPRD) [PMID 12421765, 14681467]; SWAP70 (IntAct/BioGRID/HPRD) [PMID 12421765]; TGOLN2 (BioGRID) [PMID 35696571]; TMED7 (BioGRID) [PMID 33961781]; TMEM30B (IntAct/BioGRID) [PMID 28514442]; TOP3B (BioGRID) [PMID 35748872]; TRIP12 (IntAct/HPRD) [PMID 12421765, 14681467].
CELSR3 interacts with TSPYL4 (IntAct/HPRD) [PMID 12421765, 14681467]; UACA (IntAct/HPRD) [PMID 12421765, 14681467]; VIRMA (BioGRID) [PMID 29507755]; XAGE1A (IntAct/BioGRID) [PMID 28514442]; XAGE1B (IntAct/BioGRID) [PMID 28514442].